PPAR signaling
Homo sapiens, Harmonizome dataset WikiPathways Pathways 2024

Link: https://www.wikipathways.org/pathways/WP3942.html
Set type: pathway
Association: protein-pathway associations from curated pathways
Measurement: association by literature curation

Genes (68):
FABP6, APOA2, ACADL, FABP2, PCK2, FABP3, SCD, FABP4, APOA1, FADS2, PCK1, DBI, APOC3, SORBS1, ACSL6, ACAA1, SLC27A4, FABP7, ACADM, CYP8B1, CPT1A, LPL, SLC27A1, RXRA, CPT2,
RXRG, CYP27A1, ILK, NR1H3, OLR1, ACOX3, ACSL1, CPT1B, PLIN1, SCP2, APOA5, GK2, CYP4A11, PPARD, SLC27A6, ACSL4, ACSBG1, CYP7A1, FABP5, ACSBG2, PLTP, ACOX2, ACOX1, PDPK1, ACSL5,
CPT1C, ACSL3, UCP1, GK3, HMGCS2, PPARG, EHHADH, CD36, MMP1, AQP7, SLC27A2, ANGPTL4, ADIPOQ, PPARA, FABP1, ME1, SLC27A5, RXRB
